# Mental impairment

Organism: Homo sapiens
Source: DisGeNET, all sources
Class: Mental or Behavioral Dysfunction

Score 0.1 to 0.3 (10):
GRIN2B, CACNA1A, EP300, KMT2A, SCN2A, SLC2A1, ADNP, KMT2E, ARID1B, ASXL3

Score below 0.1, mostly text-mined (56):
- FMR1 (fragile X messenger ribonucleoprotein 1)
- MEF2C (myocyte enhancer factor 2C)
- ARG1 (arginase 1)
- DMD (dystrophin)
- DYRK1A (dual specificity tyrosine phosphorylation regulated kinase 1A)
- AFF2 (ALF transcription elongation factor 2)
- HTC2 (hypertrichosis 2 (generalized, congenital))
- NUFIP2 (nuclear FMR1 interacting protein 2)
- SPG11 (SPG11 vesicle trafficking associated, spatacsin)
- TAFA2 (TAFA chemokine like family member 2)
- APOE (apolipoprotein E)
- ARSD (arylsulfatase D)
- ATRX (ATRX chromatin remodeler)
- BDNF (brain derived neurotrophic factor)
- CYP3A4 (cytochrome P450 family 3 subfamily A member 4)
- DLG3 (discs large MAGUK scaffold protein 3)
- DLG4 (discs large MAGUK scaffold protein 4)
- FOXG1 (forkhead box G1)
- FOXC2 (forkhead box C2)
- GCG (glucagon)
- GPS2 (G protein pathway suppressor 2)
- HRAS (HRas proto-oncogene, GTPase)
- LAMA2 (laminin subunit alpha 2)
- MAOA (monoamine oxidase A)
- MAOB (monoamine oxidase B)
- NOS3 (nitric oxide synthase 3)
- PAH (phenylalanine hydroxylase)
- PITX3 (paired like homeodomain 3)
- RELN (reelin)
- STAT5B (signal transducer and activator of transcription 5B)
- TCF12 (transcription factor 12)
- NSD2 (nuclear receptor binding SET domain protein 2)
- CACNA1G (calcium voltage-gated channel subunit alpha1 G)
- HERC1 (HECT and RLD domain containing E3 ubiquitin protein ligase family member 1)
- HDAC4 (histone deacetylase 4)
- TUBB4A (tubulin beta 4A class IVa)
- GPNMB (glycoprotein nmb)
- SLC9A6 (solute carrier family 9 member A6)
- AGPAT2 (1-acylglycerol-3-phosphate O-acyltransferase 2)
- CHL1 (cell adhesion molecule L1 like)
- GABARAP (GABA type A receptor-associated protein)
- KCNH4 (potassium voltage-gated channel subfamily H member 4)
- CNTNAP2 (contactin associated protein 2)
- BSCL2 (BSCL2 lipid droplet biogenesis associated, seipin)
- VCX (variable charge X-linked)
- GBA2 (glucosylceramidase beta 2)
- NSD1 (nuclear receptor binding SET domain protein 1)
- CPEB1 (cytoplasmic polyadenylation element binding protein 1)
- FA2H (fatty acid 2-hydroxylase)
- UBA5 (ubiquitin like modifier activating enzyme 5)
- KLHL15 (kelch like family member 15)
- VPS13B (vacuolar protein sorting 13 homolog B)
- TUBB (tubulin beta class I)
- NEXMIF (neurite extension and migration factor)
- MIR484 (microRNA 484)
- FMR1-IT1 (FMR1 intronic transcript 1)

UMLS: C0683322
